NIPSNAP3B (Homo sapiens): relations recorded in curated interaction databases

NIPSNAP3B interacts with ACSF2 (BioGRID) [PMID 33961781]; ALDH7A1 (BioGRID) [PMID 31536960]; BCKDHA (BioGRID) [PMID 33961781]; CLUH (BioGRID) [PMID 33961781]; CPS1 (BioGRID) [PMID 33961781]; CYP24A1 (BioGRID) [PMID 33961781]; DBT (BioGRID) [PMID 33961781]; DGLUCY (BioGRID) [PMID 33961781]; GLS (BioGRID) [PMID 33961781]; HSPD1 (BioGRID) [PMID 33961781]; LACTB (BioGRID) [PMID 33961781]; MCCC1 (BioGRID) [PMID 33961781]; MTIF2 (BioGRID) [PMID 33961781]; NIPSNAP3A (BioGRID) [PMID 33961781]; PDK1 (BioGRID) [PMID 33961781]; PDK2 (BioGRID) [PMID 33961781]; PDK3 (BioGRID) [PMID 33961781]; PRPS1L1 (BioGRID) [PMID 33961781]; TARS2 (BioGRID) [PMID 33961781]; TMLHE (BioGRID) [PMID 33961781].